normal growth on erythromycin
Schizosaccharomyces pombe, PomBase single-locus phenotype annotations

A phenotype in which vegetative cell population growth is normal (i.e. indistinguishable from wild type) in a medium containing erythromycin.

Identifier: FYPO:0001435
Synonyms: normal cell population growth in presence of erythromycin; normal cell population growth on erythromycin; normal vegetative cell population growth on erythromycin
Parent terms: is a normal vegetative cell population growth

Genes whose perturbation gives this phenotype (1):
- pma1 (P3-type proton ATPase Pma1): pma1-1 (amino_acid_mutation, Not assayed or wild type, cell growth assay) PMID:2832071
